# 27 Positive hits from CRISPR screen from Hoffmann et al. (PMID 32935098) in Huh-7.5 cells at 33 deg C

Organism: Homo sapiens
Source: Enrichr library COVID-19 Related Gene Sets 2021
Set type: gene sets from coronavirus studies: infection signatures, host interactors and screen hits
Resource: https://maayanlab.cloud/covid19/

Genes (27):
- GPAA1 (glycosylphosphatidylinositol anchor attachment 1)
- PCF11 (PCF11 cleavage and polyadenylation factor subunit)
- EMC1 (ER membrane protein complex subunit 1)
- VPS11 (VPS11 core subunit of CORVET and HOPS complexes)
- CSNK2B (casein kinase 2 beta)
- PIGO (phosphatidylinositol glycan anchor biosynthesis class O)
- SRP54 (signal recognition particle 54)
- VPS39 (VPS39 subunit of HOPS complex)
- COMT (catechol-O-methyltransferase)
- PSMD4 (proteasome 26S subunit ubiquitin receptor, non-ATPase 4)
- MEPCE (methylphosphate capping enzyme)
- SCAP (SREBF chaperone)
- NPC2 (NPC intracellular cholesterol transporter 2)
- TPT1 (tumor protein, translationally-controlled 1)
- PABPC1 (poly(A) binding protein cytoplasmic 1)
- INTS4 (integrator complex subunit 4)
- MOGS (mannosyl-oligosaccharide glucosidase)
- SRP19 (signal recognition particle 19)
- RAB10 (RAB10, member RAS oncogene family)
- DDX10 (DEAD-box helicase 10)
- EIF4E2 (eukaryotic translation initiation factor 4E family member 2)
- SRP72 (signal recognition particle 72)
- HS2ST1 (heparan sulfate 2-O-sulfotransferase 1)
- GIGYF2 (GRB10 interacting GYF protein 2)
- NOL10 (nucleolar protein 10)
- ZBTB35 (zinc finger and BTB domain containing 35)
- CUL2 (cullin 2)

Study: PMID:32935098
